MAGI1-IT1 (MAGI1 intronic transcript 1)
Homo sapiens, LncTarD

Positively regulated targets (3):
- IGF1 (insulin like growth factor 1): Gastric cancer, cell proliferation(+); PMID 33833579
- ZEB2 (zinc finger E-box binding homeobox 2): Epithelial ovarian cancer, ceRNA(miR-200a), cell invasion(+);cell metastasis(+); PMID 31122127
- ZEB1 (zinc finger E-box binding homeobox 1): Epithelial ovarian cancer, ceRNA(miR-200a), cell invasion(+);cell metastasis(+); PMID 31122127

Negatively regulated targets (1):
- miR-302d-3p: Gastric cancer, cell proliferation(+); PMID 33833579
